# negative regulation of bone resorption

Organism: Mus musculus
Source: Gene Ontology annotations
Aspect: biological process
Evidence codes: IBA biological aspect of ancestor; IDA direct assay; IEA electronic annotation; IGI genetic interaction; IMP mutant phenotype; ISO sequence orthology

Any process that stops, prevents, or reduces the frequency, rate or extent of bone resorption.

Genes annotated directly (17):
- Cartpt (CART prepropeptide): involved in, IGI with Mc4r PMID:16614075; IBA; IEA; ISO
- Ceacam1 (CEA cell adhesion molecule 1): acts upstream of or within, IMP PMID:25490771
- Cldn18 (claudin 18): acts upstream of or within, IMP PMID:22437732; IDA PMID:22437732
- Csk (c-src tyrosine kinase): involved in, ISO; IEA
- Dusp18 (dual specificity phosphatase 18): involved in, IMP PMID:38346942
- Fshr (follicle stimulating hormone receptor): acts upstream of or within, IMP PMID:11089565; IMP PMID:17332067
- Gpr137 (G protein-coupled receptor 137): involved in, IBA
- Gpr137b (G protein-coupled receptor 137B): involved in, IMP PMID:31173907; IBA
- Hamp (hepcidin antimicrobial peptide): acts upstream of or within, IMP PMID:24561287
- Iapp (islet amyloid polypeptide): acts upstream of or within, IMP (negatively regulates bone resorption) PMID:14970190
- Il6 (interleukin 6): involved in, IMP PMID:11159963
- Inpp5d (inositol polyphosphate-5-phosphatase D): acts upstream of or within, IMP PMID:12161749 | involved in, IBA
- Kiss1 (KiSS-1 metastasis-suppressor): involved in, IMP PMID:38346942
- Kiss1r (KISS1 receptor): involved in, IMP PMID:38346942
- P2rx7 (purinergic receptor P2X, ligand-gated ion channel, 7): acts upstream of or within, IMP PMID:12677010
- Tmem119 (transmembrane protein 119): involved in, IMP PMID:22416756
- Ubash3b (ubiquitin associated and SH3 domain containing, B): acts upstream of or within, IMP PMID:23149425 | involved in, IBA

Genes annotated directly: involved in, ISO (5):
Calca, Cd38, Cyp19a1, Tnfrsf11b, Vegfa

Identifier: GO:0045779
Synonyms: down regulation of bone resorption; down-regulation of bone resorption; downregulation of bone resorption
Parent terms: is a regulation of bone resorption; is a negative regulation of bone remodeling
Regulates: negatively regulates bone resorption
